# SPIC (Spi-C transcription factor)

Organism: Homo sapiens
Source: TFLink, small-scale evidence

Targets (1):
- IL4 (interleukin 4): inferred by curator [TRRUST]; PMID 16647686, 29087512
